immunodeficiency-centromeric instability-facial anomalies syndrome 3
Homo sapiens, Rat Genome Database disease ontology annotations

An immunodeficiency-centromeric instability-facial anomalies syndrome characterized by autosomal recessive inheritance, recurrent infections in childhood and variable dysmorphic facial features that has material basis in homozygous mutation in the CDCA7 gene on chromosome 2q31.

Identifier: DOID:0090010
Synonyms: CDCA7-related condition; ICF3; ICF syndrome 3
Parent terms: is a immunodeficiency-centromeric instability-facial anomalies syndrome
Evidence codes: IAGP association of genotype and phenotype

Genes annotated directly (1):
- CDCA7 (cell division cycle associated 7): IAGP from ClinVar; IAGP from OMIM; IAGP from ClinVar PMID:25741868; 2 more
